hypogonadotropic hypogonadism 16 with or without anosmia
Xenopus tropicalis, Alliance of Genome Resources disease annotations

A hypogonadotropic hypogonadism that has material basis in mutation in the SEMA3A gene on chromosome 7, sometimes in association with mutations in other genes.

Identifier: DOID:0090080
Synonyms: HH16; SEMA3A-RELATED CONDITION
Parent terms: is a autosomal dominant disease; is a hypogonadotropic hypogonadism; is a Olfaction Disorders
Evidence codes: IEA electronic annotation

Associated genes (1):
- sema3a (semaphorin 3A): implicated via orthology, IEA based on SEMA3A (Hsa)
